Organism: Aspergillus nidulans FGSC A4
Source: Gene Ontology annotations
Aspect: molecular function
Evidence codes: IEA electronic annotation

Genes annotated directly (3):
- ANIA_07028 (uncharacterized protein): enables, IEA
- ANIA_08214 (tRNA-ribosyltransferase family protein): enables, IEA
- ANIA_02451 (queuosine 5'-phosphate N-glycosylase/hydrolase): enables, IEA

GO term: tRNA-guanosine(34) queuine transglycosylase activity
Catalysis of the reaction: guanosine34 in tRNA + queuine = guanine + queuosine34 in tRNA.
Identifier: GO:0008479
Synonyms: eTGT; queuine tRNA-ribosyltransferase; queuine(34) transfer ribonucleate ribosyltransferase; tRNA-guanosine(34) queuine transglycosylase
Parent terms: is a pentosyltransferase activity; is a catalytic activity, acting on a tRNA
